Set: PMC7316257-pone.0233899.s010.xlsx-Base mean-AR-coregulator AR
Species: Homo sapiens
Database: Enrichr library Rummagene transcription factors
Study: PMC7316257
Set type: gene sets mined from supplementary tables of open-access papers
Resource: https://rummagene.com/

Genes (182):
AATF, ACTN4, ANP32A, ANP32CP, APPBP2, APPL1, ARHGDIA, ARID1A, ARID1B, ARID5A, ARRB2, ATAD2, BAG1, BRCA1, BRCA2, BUB1B-PAK6, CALCOCO1, CARM1, CASP8, CAV1, CBX1, CCND1, CCNE1, CDC25A, CDC25B,
CDC37, CDK6, CHD8, COPS2, CREBBP, CTDSP2, CTNNB1, DCAF6, DDX17, DDX5, DNAJA1, DNAJB1, DYRK1A, EFCAB6, EHMT2, EP300, ETV1, FHL2, FKBP4, FKBP5, FKBPL, FLNA, GAK, GLI2, GSK3B,
GSN, HDAC7, HEY1, HEY2, HIP1, HIPK3, HNRNPA1, HNRNPA1L2, HNRNPA1L3, HSP90AA1, HSP90AA4P, HSPA4, HTATIP2, JUND, KAT2B, KAT5, KDM1A, KDM3A, KDM4C, KDM5B, KHDRBS1, LATS2, MACROD1, MAK, MDM2,
MED1, MKRN1, MKRN4P, NCOA1, NCOA2, NCOA3, NCOA4, NCOA6, NCOR1, NCOR2, NELFCD, NONO, NRIP1, NSD1, NSD2, PA2G4, PAK6, PARK7, PATZ1, PAWR, PELP1, PIAS1, PIAS2, PIAS3, PIAS4,
PKN1, PLAGL1, PNRC1, PPARGC1A, PPP1CC, PRDX1, PRKDC, PRMT1, PRPF6, PSIP1, PSMC3, PSMC3IP, PSPC1, PTEN, PTPA, PXN, RACK1, RAD54L2, RAD9A, RAN, RANBP9, RB1, RBAK, RBM14, RBM14-RBM4,
RCHY1, RNASEL, RNF14, RNF4, RNF6, RPS6KA1, SART3, SENP1, SFPQ, SFRP1, SGTA, SIRT1, SMAD3, SMARCA2, SMARCA4, SMARCC1, SMARCD1, SMARCE1, SORBS3, SRA1, SRCAP, STAT3, STUB1, SUMO1, SUMO2,
SUMO3, SVIL, TAF1, TAF1L, TAGLN, TCF4, TGFB1I1, TGIF1, TLE5, TMF1, TNK2, TOB1, TOB2, TRIM24, TRIM68, TRIP4, TSG101, UBA3, UBE2I, UBE2L3, UBE2L5, UBE3A, USP10, UXT, VAV3,
WDR77, XRCC5, XRCC6, YY1, ZMIZ1, ZMIZ2, ZNF318
